Organism: Arabidopsis thaliana
Source: Gene Ontology annotations
Aspect: biological process
Evidence codes: IDA direct assay; IEA electronic annotation; IEP expression pattern; IMP mutant phenotype; TAS traceable author statement

Genes annotated directly (19):
- EDR1 (Protein kinase superfamily protein): involved in, IMP PMID:11114160
- NPR4 (NPR1-like protein 4): involved in, IMP PMID:15634206; IEA
- ATB' GAMMA (Protein phosphatase 2A regulatory B subunit family protein): acts upstream of or within, IEP PMID:31659127
- AT2G22370 (mediator of RNA polymerase II transcription subunit): acts upstream of or within, IMP PMID:28441405
- AT2G28230 (TATA-binding related factor (TRF) of subunit 20 of Mediator complex): acts upstream of or within, IMP PMID:28441405
- GLYI4 (Lactoylglutathione lyase / glyoxalase I family protein): acts upstream of or within, IMP PMID:29852537
- AT1G26190 (Phosphoribulokinase / Uridine kinase family): involved in, IMP PMID:25185123
- IBS1 (Protein kinase superfamily protein): involved in, IMP PMID:15722464
- MYBR1 (myb domain protein r1): acts upstream of or within, IMP PMID:23067202
- CPSF30 (cleavage and polyadenylation specificity factor 30): involved in, IMP PMID:24706550
- AT1G16310 (Cation efflux family protein): acts upstream of or within, IMP PMID:29852537
- NPR1 (regulatory protein (NPR1)): involved in, IMP PMID:12615947; IEA
- PAD4 (alpha/beta-Hydrolases superfamily protein): involved in, IMP PMID:10796016
- WRKY70 (WRKY DNA-binding protein 70): involved in, IDA PMID:26433201; IMP PMID:28837631
- ARR11 (response regulator 11): acts upstream of or within, IMP PMID:29852537
- SSI2 (Plant stearoyl-acyl-carrier-protein desaturase family protein): acts upstream of or within, TAS PMID:16306139
- ACD6 (ankyrin repeat family protein): involved in, IMP PMID:11722764; IMP PMID:14507999; IMP PMID:16297071
- UNE12 (basic helix-loop-helix (bHLH) DNA-binding superfamily protein): acts upstream of or within, IMP PMID:33493201
- WRKY54 (WRKY DNA-binding protein 54): involved in, IMP PMID:28837631

Genes annotated directly: involved in, IEA (6):
AT1G14780 NSL1 NPR3 AT4G26120 AT4G24290 CAD1

Further genes annotated to more specific terms (7):
- NUDT6 (nudix hydrolase homolog 6)
- DHAR1 (dehydroascorbate reductase)
- DHAR2 (dehydroascorbate reductase 2)
- AAT1 (amino acid transporter 1)
- AT5G36270 (miscRNA)
- RBP-DR1 (RNA-binding protein-defense related 1)
- AT1G19550 (Glutathione S-transferase family protein)

GO term: regulation of salicylic acid mediated signaling pathway
Any process that modulates the frequency, rate or extent of salicylic acid mediated signaling pathway.
Identifier: GO:2000031
Synonyms: regulation of salicylic acid mediated signalling pathway
Parent terms: is a regulation of signal transduction
Regulates: regulates salicylic acid mediated signaling pathway
Child terms with annotated genes: positive regulation of salicylic acid mediated signaling pathway (9)
